Organism: Mus musculus
Source: Enrichr library Allen Brain Atlas
Set type: genes expressed above or below the brain average in a brain structure
Resource: http://www.brain-map.org/

Up-regulated or higher (336):
Vit, Pcdh20, Dsp, Ezh1, Septin9, Asphd2, Dyrk1a, Rpusd3, Zxdc, Lman2l, Ern2, Cd109, Katna1, Dhx33, Prss35, Homer3, Borcs5, Dock4, Npy2r, Pkp2, Lpl, Prkca, Slc9a2, Rbm6, Echdc2,
Iqgap2, Anxa11, Stc2, Cpne2, Ust, Cidea, Nop58, Commd1, Crispld1, Vps26c, Nek1, Thsd4, Arhgef26, Mrtfa, Ccnd2, Sgip1, Ppib, Mgat4a, Derl1, Gdap2, Mmgt1, Htr3a, Arf3, Galnt17, Clvs2,
Ncor1, Tada1, Ak5, Bace2, Mfap3, Pip5k1b, Cyb5r4, Cog4, Cpt1c, Arsb, Kpna3, Lrrn2, Aqp11, Nars2, Ogfrl1, Nhsl1, Eif4e3, Cpne4, Unc5c, Gabra5, Rps7, Gpr161, Atp13a3, Socs2, Kbtbd2,
Gpc4, Ak4, Smoc2, Rps6kl1, Islr2, Chst2, Rerg, Epha4, ZNF189, Foxk1, Traip, Kcnj6, Golga2, Dcakd, Cetn2, Cttn, Il1r1, Fgfr1op2, Telo2, Sema3e, Srsf6, Camk1d, Foxn2, Btbd9, Tmem9b,
Epn2, Zdhhc23, Me1, Slc25a29, Raver2, Snta1, Stard13, Sfswap, Ensa, Tmem106b, Kctd12, Slc4a7, Neu1, Fat4, Qtrt1, Rapgef2, Chrd, Allc, Shisa6, Cldn2, Mindy3, Atp6v0a1, Mapk7, Sostdc1, Habp2,
Trps1, Ipo13, Ube2g2, Frzb, Gnaq, Gabra2, C18ORF8, Pfn1, Wfdc2, Ptp4a2, Mas1, Tnfaip8l3, Dnase1l2, Trhde, Sdcbp, Crls1, Hnrnpab, Mgat4c, Calhm5, KIAA2022, Ngf, Tead1, Ptprg, Porcn, Tomm34,
Gtf3c2, Dcc, Stim2, Ifngr2, Olfml2b, Gnptab, Nectin3, Arhgap39, Sfmbt1, Arl15, Ahcyl2, Dars1, Ccbe1, Gls, Dennd2b, Tdo2, Zmym4, Zeb2, Iqcj, Clock, Trp73, Fbxo11, Neurod6, Ociad2, Flad1,
Gnao1, Kcnq5, Nsmce3, Tsc2, Hdac1, Tle1, Fam162a, Trpv4, Myo5b, Orai2, Prkag2, Pdlim5, Cpa3, Epha7, Cdh9, Dock10, Recql4, Iyd, Rnf128, Rabgap1l, Rxfp3, Dnaja4, Spink8, Tor1a, Spns2,
Actr3, Cyp7b1, Zfp706, Chchd5, Elk1, Slc9a4, Vamp2, Slc44a5, Laptm5, Pcgf6, Rab3ip, Cnksr2, Ptov1, Sipa1l3, Ppfia2, Sh3gl1, Sh3bp5, Morc3, Flrt3, Efna3, Slc25a22, Rasl11a, Crim1, Lats2, C21ORF91,
Htr4, Slc26a4, Rbm22, Zbtb20, Col4a2, Dnajc16, Arpc5, Itgbl1, Rspo1, Rgs14, Bok, Tmem8b, Zfp609, Nr4a3, Zhx3, Kcng3, Tnrc6c, Thbs3, Tgfb2, Lnx1, St6galnac2, Wnt7b, Tns3, C9ORF3, Nr3c2,
Tpst1, Mmd2, P2rx7, Ipo11, Zfc3h1, Adcy4, Acsl4, Rchy1, Plxna1, Cdc26, Siral2, Dyrk2, Foxg1, Tnfrsf25, Laptm4a, Chst11, Nvl, Pabpc1, Rnf182, Thyn1, Fam13c, Txnl4b, Ip6k2, Fermt2, Zfp277,
C19ORF52, Prlr, Igfbp3, Glrx2, Dlat, Mrpl11, Phyh, Anxa7, Mylk3, Tmed9, Fgf13, Uhrf2, Fyn, Arid1b, Trpc4, Hes1, Itga7, Slc36a2, Gsto1, Psmc3, Tdrd5, Clstn2, Ccdc85a, Osbpl6, Ubxn4,
Akap13, Kctd6, Tnpo3, KIAA0247, Pmm1, Klhl26, Ehd3, Ca12, Cdc42se2, Dr1, Coq8a, Cbl, Kctd4, Zap70, St7, Rnft2, Ralgps2, Kcnj13, Kit, Arpc4, Nrp1, Grik4, Wfikkn2, Ift46, Rbm11,
Cnih2, Crlf1, Nt5dc3, Arhgef25, Col4a1, Rpl22, Popdc1, Tent4b, Slc39a6, Gse1, Pex7

Down-regulated or lower (357):
Abca2, Abcc12, Abhd10, Abhd4, Acap1, Acsbg1, Adamts16, Adamts2, Adamts5, Adamtsl2, Adcy7, Adgrg2, Adora3, Agbl2, Aicda, Akap12, Aldh1a2, Alms1, Amotl1, Ampd3, Amy2b, Angptl3, Ankfn1, Ankrd34c, Apc2,
Apln, Arhgap36, Arhgef10l, Arhgef15, Arhgef40, Arl10, Arrb1, Asb15, Asb9, Astn2, Atg16l2, Atoh1, Atp1b3, Bcl2, Bend5, Blvra, Bmp10, Bmx, Bpi, Brca1, C17ORF74, C3ORF67, Cacna2d2, Cacng4, Calb2,
Calcr, Camk2d, Catsper2, Catsper3, Ccl17, Ccr6, Cd180, Cdc42ep3, Cdh18, Cdh7, Cdhr3, Cdk18, Cdkn1a, Cdyl2, Cer1, Chaf1b, Chrm2, Chrna4, Clcn5, Cngb3, Cntn5, Cntn6, Col16a1, Col24a1, Coro6,
Cpne3, Creb3l1, Crhr1, Crlf2, Cryba2, Csdc2, Ctnna3, Cux2, Dbp, Dennd2c, Deptor, Cit, Disp1, Dnajb4, Dnlz, Dscam, Dtx1, Ebf2, Ebi3, Elmo1, Erg, Esyt1, Ethe1, Evl, F2rl2,
FAM127A, FAM205A, Fam20c, Fbxo3, Fgf14, Fgf23, Fgfr3, Fhod3, Fign, Fkbp6, Frs3, Fsd1, Fzd6, Gabra3, Gabrg1, Gabrq, Gal, Galnt12, Galnt13, Galr1, Gata3, Gbx2, Ghrh, Gimap8, Gipc2,
Glra1, Glra2, Glra3, Gmnn, Gpld1, Gpr139, Gpr153, Gpr6, Gpr75, Gpsm1, Gpx3, Gpx5, Grb10, Gria4, Grin3a, Grip2, Grm8, Grtp1, Gtf2a1, Gtf2ird1, Ngb, Hcn2, Hes3, Hes7, Hhatl,
Hip1r, Hivep1, Hjurp, Hlx, Hmgb4, Hoxb13, Hoxc6, Hrh1, Hs6st2, Hsf4, Hspa13, Igdcc4, Igsf9b, Il17rb, Il17rc, Il22ra1, Ildr1, Immp2l, Impdh1, Irx2, Isg15, Isl1, Isyna1, Itga10, Itih3,
Jup, Kazn, Kcnh2, Kcnh8, Kcnt1, Kctd8, Kctd9, Kif5a, Klhl1, Klhl14, Klhl25, Krt26, Lctl, Lfng, LGALS9B, Lgr5, Lhfpl3, Lhx5, Lims1, Lims2, Lingo4, Lman1l, Lpin1, Lrig1, Mab21l1,
Macroh2a2, Mapk12, Mapk6, Ebf3, Mboat1, Meis2, Meox2, Mest, Mid2, Minar1, Mmrn2, Mrgprd, Mvk, Myh14, Myo10, Myot, Nlrc4, Nme5, Noc3l, Myc, Nova1, Ntm, Ntrk1, Nts, Nudt4,
Nxph4, Nynrin, Oat, Olfm2, P2ry14, Pacc1, Pacsin2, Pacsin3, Padi4, Paip2b, Pappa2, Pbx3, Penk, Pglyrp1, Phactr4, Pigz, Pik3c2b, Pilra, Pip5kl1, Pkmyt1, Plaat1, Plcb4, Plcxd2, Pld5, Plp2,
Podxl2, Ppp4r1, Prkca, Prokr2, Prr5l, Prrx2, Ptchd1, Ptf1a, Ptgfr, Pmp22, Pym1, Rabif, Rap2c, Rasa4, Rasgrp2, Rbms1, Rc3h1, Rcan2, Rec8, Ret, Rgs17, Rgs6, Rims3, Rassf4, Rinl,
Rit2, Rnase9, Rnd1, Rnd2, Rnf13, S100b, S1pr2, Samd11, Samd4, Scg2, Scpep1, Sdsl, Selp, Sema3a, Septin10, Septin4, SERPINB1, Sesn3, Sftpc, Spp1, Shh, Sigirr, Sik3, Slc10a4, Slc12a3,
Slc17a6, Slc18a2, Slc18a3, Slc22a2, Slc25a15, Slc35f4, Slc38a1, Slc39a14, Slc6a11, Slc8a3, Sorcs1, Sox17, Spaca3, Spata9, Spint4, Sv2c, Syt2, Tacr3, Tapbp, TAS2R41, Tbc1d4, Tcf21, Polk, Tfap2d, Tfpi,
Tgfb1, Tm9sf4, Tmem145, Tmem163, Tmem65, Tmtc4, Tnrc6a, Tpbg, Tpo, Traf5, Trim66, Tshz2, Tspan32, Ttc39a, Txndc17, Ubd, Unc45b, Utrn, Uts2, Vasp, Vat1, Vat1l, Vegfb, Vwa5b2, Wdfy4,
Whrn, Wt1, Xkr6, Yars2, Zbtb7b, Zdhhc22, Zfp598

Gene set: Field CA3
